Factor: RUNX1 (RUNX family transcription factor 1)
Organism: Homo sapiens
Source: ChIP-Atlas target genes
Method: ChIP-seq peaks within 5 kb of the transcription start site, averaged over public experiments; at most 1,000 genes are listed

Genes ranked by mean peak score (1000):
BTRC, BCL3, CYP51A1, HYLS1, CTTN, DMWD, MYEOV, NFE2, TOX2, ZNF595, BPI, MMP9, SNAPC3, STX1A, EMP3, ODAD1, CHST12, ADGRG5, NBEAL2, GSPT1, PSIP1, SLC38A12, NAT9, SUN1, LNPEP,
EMILIN1, FAM8A1, C16orf54, IGFBP7, MTRNR2L8, PPP1R16B, DRC7, NUF2, HSH2D, GPAA1, EXOSC4, SPDYE13, GTF2A2, NEIL1, MYL12A, HELZ2, RASSF2, PPP1R18, DENND2D, COA6, CD1A, DSTYK, MTRNR2L2, MSH3, DHFR,
LTB, KMT2E, LST1, DGKZ, SDE2, LAPTM5, FRA10AC1, TMBIM4, H6PD, SNAP29, PI4KA, TYROBP, CD82, MACC1, PI16, SYT12, MTRNR2L1, CBFA2T3, USP30, TFAP2E, EMID1, ADORA2A, KAZALD1, AGTRAP, THUMPD3,
CD300A, CELF2, NOTCH2NLC, LMO2, RXRA, MEF2D, PRKCI, PTK2, FAF2, CDT1, MRPS23, ANPEP, BIN2, NIBAN3, ARHGAP39, NAPA, RPS6KA1, MAP1LC3B2, CD55, ZMYM4, RUNX1, SLC39A13, FMNL1, ANKRD13D, COPS4,
STAB1, DBNDD1, SEC14L1, RNF139, NOTCH2NLA, RNF149, WDR81, ATP13A2, PTPN22, MLX, COASY, TIPE2, RERE, PROSER3, HSPB6, SEPTIN9, CCNI, NSFL1C, OSBPL8, INSC, PLEC, POLI, TSNAX, DUSP1, DYNC2H1,
PDGFB, FARSA, CALR, ARHGAP30, NOTCH2, MGAT1, PHF19, C3orf86P, SH2D3C, ATP6V0A1, TUBA8, UBE2V1, ARHGAP4, ITGA4, LMNA, USP3, MDM4, OR4D1, SPN, ZSCAN31, CHIC2, VPS37C, STYK1, FASLG, ARID5A,
ZBED4, APOBR, CCDC88A, GRHL3, LIMD2, LSM4, CLN3, KCNAB2, DOHH, VSIR, RPS3A, LHX6, ZBTB45, RAB27B, SVIP, LAIR1, COXFA4, ZNF787, CDK9, HHEX, MPG, SLC26A11, SGSH, CDH23, CCND3,
RARA, ANKMY1, IQGAP2, LEPROTL1, OGG1, SH2B3, PIKFYVE, VOPP1, ARSG, AURKAIP1, NFX1, KRI1, CDKN2D, RHBDF1, NOTCH2NLB, TSPAN32, C11orf21, MYCBP2, VTA1, NMBR, CCM2, WWOX, PPIAL4C, TFAM, ARID3B,
TACC1, MSH5, CLIC1, EIF1B, LAMP1, MRPS18C, HELQ, PRKAG1, RAB3GAP1, MCC, GABPB1, SMIM33, SUGCT, MPLKIP, RAD23A, RAB4B, NCOA3, MIA, TBL3, MAD1L1, CCDC59, LTB4R, CIDEB, LTB4R2, S100B,
RASSF5, DRAP1, C11orf68, GCNT1, CCL3, PRKD2, MFF, CCPG1, PIERCE2, RNF166, MAD2L1BP, SUCLG2, FAM76B, CEP57, PLD3, TLN1, CREB3, ASB2, ATP2B4, HCRT, FOS, RASGRP2, PPIAL4G, PTPN6, RNPEPL1,
GNA15, TRIP11, ARHGEF18, PPIAL4A, C20orf203, CLDN12, KDM3A, MEF2C, P2RX1, ZNF500, IL17RA, ZZZ3, LATS1, TRAPPC3, NFKB2, WDR24, CFLAR, TBL1X, SEMA4D, RAB37, SMARCD2, STAT1, PHC2, NFKBID, HCST,
CXCR3, TNFSF14, TPR, ODR4, CSK, SEC31A, LAMTOR1, MED23, LDLRAD4, ARHGEF2, RNF151, SYPL1, CENPBD1P, IL21R, AP1G1, CNIH1, PPM1A, TRIAP1, CTDP1, RAB24, PRELID1, DPY19L4, PPIB, PTEN, KLLN,
ZNF302, MCF2L, EHD1, WASL, ATP2C1, PPIAL4H, ZNF335, TTLL12, SPPL2B, LSM7, FLT3LG, GSN, LGALS2, POFUT2, KANSL3, FER1L5, USP15, F2RL3, IPO4, PRMT3, ARID1A, CXXC5, ARMC5, SH3BP2, TADA1,
ELF2, RTF2, PPFIBP2, FLCN, GSR, WDCP, FGFR1, ASXL2, RAD52, PROK2, SLBP, PDE4A, SLC3A2, ITGB2, MAP7D1, RNF130, ZNRF2, ASNS, MDC1, STAU1, TTC33, TJP1, NTMT1, DPP9, GZF1,
MEMO1, RGS14, OCSTAMP, INTS10, MYLK4, LYL1, SLX4IP, MKKS, SIRT1, TMEM123, VPS29, RAD9B, SPATC1L, MTMR12, PHACTR3, MOB3A, IZUMO4, DHX8, TRMT6, MCM8, FKBP5, B3GALNT2, MYL12B, SKI, CYP20A1,
SBF1, HES1, MVB12A, CCL3L3, CCL3L1, NDFIP2, CSF1R, GCSAML, RGS2, CXCL2, WASHC2A, ERCC1, RFESD, DEF6, MPO, CARD19, PRSS57, WASHC2C, TMEM248, EVL, TIGD5, STX18, EEF1D, SYTL2, TFPT,
PRPF31, PKIG, TNFRSF14, APBB1, EXOC3L1, E2F4, ULK4, NAT10, SLC66A1, GHRL, AKR7A2, FRG2, BATF, TUBB, NFE2L1, SIT1, RAB22A, ZNF821, SLC43A3, MSL2, RRM2B, PRDM10, CCDC9, XPC, LSM3,
PLCXD2, TSR3, GNPTG, PHF20, PDAP1, BUD31, CAPG, HDC, LRRFIP2, IL6R, SMG6, GET4, KMT2A, PJA2, TUBB3, MC1R, NDST2, RNF44, TNFRSF4, ABCD3, MICOS13, HSD11B1L, KIF21B, STING1, POR,
GNAI2, ACY3, TAGAP, RPS8, RAPGEF1, LGALS12, ATAD2B, PPIAL4F, PPIAL4E, PPIAL4D, SPAG8, HINT2, TMEM208, FBXL9P, CSRNP1, MTMR4, EIF2D, KCTD5, TMEM71, MYO18A, PARP1, PPP6R1, ZNF397, SNX20, CRLF2,
PRRC2A, AIF1, TSN, RPL22, ARHGAP25, WDR53, FBXO45, RGS3, DCP1B, FGR, ADI1, LCP1, STXBP5, RPL17-C18orf32, RPL17, KCNK17, ICAM1, PRDM11, SSX2IP, ASPSCR1, ZNF341, SDCCAG8, SCAMP2, CEP170, ITGAM,
MAML3, MAGIX, SKIL, MCMBP, MAGEF1, GCFC2, PHF20L1, POLG2, PTAFR, ZNF732, PSD4, ZNF627, SIRPB1, GSK3B, TOB1, FCRL4, ADAP1, HEXB, RAC2, ZFP91, LPXN, MOV10L1, SURF6, FLYWCH1, ZGPAT,
ARFRP1, RGS12, CDK12, INKA1, SYTL3, PRR5, MLC1, LYRM1, DCUN1D3, SLC37A1, TMEM229B, CLEC4E, ZNF652, CYB561, H2AX, GTF2H3, EIF2B1, TGM6, NINJ2, MRPS14, SFSWAP, STK32C, SLC35F6, TMEM267, GMCL2,
C18orf32, NUP133, HECTD1, HNRNPLL, LCP2, RFC2, DCLRE1B, AP4B1, HIF1AN, GRK6, RNF121, LOC100133315, C11orf24, LRRC27, BRIX1, TRIM8, ZNF22, RBSN, ABCA7, ZNF529, ZFP64, CARMIL1, SMARCC1, MTF2, SPAG9,
ARL6IP1, DYNC1LI2, TRAF4, RNF125, SCGB1C1, MZF1, IL1B, PLCL2, CCDC15, PFKFB3, SLC33A2, ARHGAP22, IL17RE, ZBTB40, POLG, RNFT1, GPR132, SRSF5, TPM1, NR4A2, ZNF561, ERBIN, DYNLT2B, DUX4, MADD,
TSEN54, CASKIN2, MAP3K7CL, MFAP3L, CORO6, ATP5F1B, RGL4, CYTH4, RAD54L2, CHCHD3, RMND5B, MRPL53, NUDT7, ARHGEF7, PGS1, MTRF1, CEP20, LIN54, IDH3B, CD1C, FBXO8, CEP44, BST2, PURB, MNT,
VPS36, CKAP2, SMAD7, SPP1, NADK, HEXIM2, CYFIP2, CISD3, ARL5C, ELAVL3, MORC3, HRH2, ACAP2, SAXO1, HMGB1, KCTD6, NBN, TM7SF3, GPT, PKM, THOC1, GRIFIN, EFHB, DIAPH1, CCDC97,
MYO1G, DEXI, CLEC16A, ABHD12B, SRSF10, CENPC, RCOR1, TNFRSF1A, FTH1, METTL15, KIF18A, TRNAU1AP, TIGAR, SYNRG, ATG16L2, MARCHF2, NFKBIA, BANK1, NAA16, HBEGF, IER3, FLOT1, ADIPOR2, RRAGA, TCTA,
RHOA, SASH3, PEAK3, INKA2, DDX20, POLR3B, ARL5A, CLN6, CCDC12, ANXA4, TOM1, SSNA1, ANAPC2, USPL1, NOL4L, SPATC1, CHCHD2, AP2A2, ZNF791, ZNF490, PGK1, COL23A1, KLF2, AAK1, ESCO1,
RILPL1, GTPBP10, MRPL21, IGHMBP2, BRI3BP, AVPI1, SUN2, OSM, YES1, CSDE1, API5, MARCHF3, RMND1, DCPH1, RPS16, RHOF, BAIAP2, TARS3, CDKN1B, SYTL1, FRG2C, RPL10A, ZNF408, ARHGAP1, ADAM8,
FAM135A, TTC36, SETX, DOT1L, NSUN6, MRPL38, TRIM71, CANT1, CD38, ATP5F1E, ZNF718, NUCB2, SLC50A1, DPM3, EFHD2, SPATA25, SRRD, SNRNP70, HPS4, SPNS3, ELK3, SNX17, EIF2B4, YY1AP1, DAP3,
PLP2, CCAR2, SCGB1C2, PRPF40B, EDDM13, ROPN1L, TRABD, MICU2, TOP2B, GMCL1, LYRM4, FARS2, LAIR2, ZNF497, RASAL3, MAG, PHAF1, BIRC3, ARHGAP45, TRAF3IP3, ZBTB7B, ILF3, SC5D, SNX16, FBXL22,
RBM18, MRRF, RSPH14, NKG7, GSG1, RCSD1, RASA1, NPY4R, RSPH6A, TEKT2, RCN2, ADPRS, TPD52L2, ABHD16B, MICAL1, TSG101, PPCDC, ADGRE2, CTNNB1, MLXIP, CHPF2, POLRMT, MRTFA, CYTH2, TMEM53,
ARMH1, MCOLN1, INTS4, UPP1, MRPL34, CDPF1, CFAP20, PPAN-P2RY11, PPAN, NYNRIN, ZC3H3, FOXJ3, YIF1B, KCNK6, SYNJ2, RFX8, ACSL1, IQCH, AAGAB, LOC388282, ATG101, THBS3, MTX1, ADAT2, DDA1,
N4BP2, CHST11, STK4, GET3, SPA17, SIAE, ASB1, ABHD2, H2AZ2, BIRC2, TBKBP1, TMEM260, TMEM115, ACTL9, DDX23, FOXN1, PTX3, MIS18BP1, RMC1, WT1, ATP2A3, CNR2, GPANK1, DPH2, ATP6V0B,
SAMD14, C8orf58, LRRC32, PEX3, BBS2, XYLT1, UCKL1, CSNK2B, GSTP1, NCBP3, SNX12, SMG5, EIF4A1, TES, RALGDS, GFI1, ZNF784, ZNF398, ITPRIP, CLTC, CCNL1, IL4I1, SUCLG1, ZKSCAN2, FSCN1,
SOD2, KLHL23, NELFA, STOM, HOPX, MPC1, CALM1, PCM1, RER1, MORN1, MAPKAPK5, DDHD1, NCAPD3, ESYT2, PPP5D1P, CALM3, ZNF148, FIGNL2, CARNMT1, CATSPERH, B4GALT2, RAB43, DHTKD1, EFHC2, HARBI1,
ATG13, FBXW7, ANKRD29, MTHFR, CLCN6, MARCHF7, RGL2, LRFN4, AUNIP, RFX1, DIABLO, SH3TC1, PXK, ZSWIM8, CHCHD1, VPS26B, CIMAP1A, XPO6, STAP1, PTPN12, MALT1, STRADA, RIMOC1, USP32, GSE1,
ICE2, C6orf47, SLC35B1, ZBED5, MOSPD3, PPA2, NLRP3, SMIM14, STK17B, FAM227B, DTWD1, PSMA1, ATP5MC2, TRIP4, LMBR1, EXD1, CHP1, ERLIN1, ZFPL1, CDCA5, CMTM6, TIMM17A, FNTA, LRRC8C, GPT2,
RGS18, VPS9D1, PPM1G, CCDC30, SAYSD1, CLCN3, EEIG2, NKIRAS1, EPHA2, GARS1, ZNF692, ACTN1, TGFB1I1, UBC, CCNT1, NUFIP1, HDGF, GPALPP1, RBM42, KBTBD6, UBE2B, ITGB7, CDKL3, DENR, PPP2R2D,
IBA57, ANGPTL6, DCAF12, SELPLG, KIAA0513, NEK3, GGA1, SF3B2, GAL3ST3, FCGR2B, TESMIN, NR4A3, UBAC1, ANKRD12, FKBP1A, SOX17, CREBZF, MED14, TNIP1, ZYG11B, TRIM13, CORO1C, NPY4R2, TMEM79, DPM2
